GO term: positive regulation of nitric oxide biosynthetic process
Species: Pseudomonas aeruginosa PAO1
Database: Gene Ontology annotations
Description: Any process that activates or increases the frequency, rate or extent of the chemical reactions and pathways resulting in the formation of nitric oxide.
Identifier: GO:0045429
Synonyms: positive regulation of nitric oxide anabolism; positive regulation of nitric oxide biosynthesis; positive regulation of nitric oxide formation; positive regulation of nitric oxide synthesis; up regulation of nitric oxide biosynthetic process; up-regulation of nitric oxide biosynthetic process
Parent terms: is a positive regulation of biosynthetic process; is a regulation of nitric oxide biosynthetic process
Regulates: positively regulates nitric oxide biosynthetic process
Aspect: biological process
Evidence codes: IBA biological aspect of ancestor

Genes annotated directly (1):
- PA1195 (hypothetical protein): involved in, IBA
